# EHD4-AS1

Organism: Homo sapiens
Source: Enrichr library lncHUB lncRNA Co-Expression
Set type: genes whose expression correlates most with the named gene across public RNA-seq samples
Resource: https://amp.pharm.mssm.edu/lnchub/

Genes (100):
- ACER2 (alkaline ceramidase 2)
- ACOX1 (acyl-CoA oxidase 1)
- ACSM6 (acyl-CoA synthetase medium chain family member 6)
- ACTR3C (actin related protein 3C)
- ADAM20 (ADAM metallopeptidase domain 20)
- ADIRF (adipogenesis regulatory factor)
- ALMS1 (ALMS1 centrosome and basal body associated protein)
- ANKRD36 (ankyrin repeat domain 36)
- ANKRD36B (ankyrin repeat domain 36B)
- ANKRD36C (ankyrin repeat domain 36C)
- ANKRD61 (ankyrin repeat domain 61)
- ATAD2B (ATPase family AAA domain containing 2B)
- ATF7IP2 (activating transcription factor 7 interacting protein 2)
- BCAT2 (branched chain amino acid transaminase 2)
- BIRC6 (baculoviral IAP repeat containing 6)
- BLTP1 (bridge-like lipid transfer protein family member 1)
- BRAF (B-Raf proto-oncogene, serine/threonine kinase)
- BRWD1 (bromodomain and WD repeat domain containing 1)
- BTBD18 (BTB domain containing 18)
- C11orf65 (chromosome 11 open reading frame 65)
- CCDC7 (coiled-coil domain containing 7)
- CCSER1 (coiled-coil serine rich protein 1)
- DGKH (diacylglycerol kinase eta)
- DIP2C-AS1 (DIP2C antisense RNA 1)
- EHD4 (EH domain containing 4)
- ETDC (embryonic testis differentiation homolog C)
- FSIP2 (fibrous sheath interacting protein 2)
- GCNT4 (glucosaminyl (N-acetyl) transferase 4)
- GCNT7 (glucosaminyl (N-acetyl) transferase family member 7)
- GDAP2 (ganglioside induced differentiation associated protein 2)
- GJA9 (gap junction protein alpha 9)
- GPR52 (G protein-coupled receptor 52)
- GRHL3 (grainyhead like transcription factor 3)
- INO80D (INO80 complex subunit D)
- JRK (Jrk helix-turn-helix protein)
- KCNRG (potassium channel regulator)
- KIAA0825 (KIAA0825)
- KMT2C (lysine methyltransferase 2C)
- LCOR (ligand dependent nuclear receptor corepressor)
- MBD5 (methyl-CpG binding domain protein 5)
- MMRN2 (multimerin 2)
- MON2 (MON2 regulator of endosome-to-Golgi trafficking)
- MYSM1 (Myb like, SWIRM and MPN domains 1)
- NBPF19 (NBPF member 19)
- NEBL (nebulette)
- NOTCH2NLA (notch 2 N-terminal like A)
- OCLM
- OR1L6 (olfactory receptor family 1 subfamily L member 6)
- PATJ (PATJ crumbs cell polarity complex component)
- PBOV1 (prostate and breast cancer overexpressed 1)
- PHACTR2 (phosphatase and actin regulator 2)
- PLA2G2F (phospholipase A2 group IIF)
- POU5F2 (POU domain class 5, transcription factor 2)
- PPARG (peroxisome proliferator activated receptor gamma)
- PRSS48 (serine protease 48)
- PSCA (prostate stem cell antigen)
- RALBP1 (ralA binding protein 1)
- RC3H1 (ring finger and CCCH-type domains 1)
- REL (REL proto-oncogene, NF-kB subunit)
- RGPD6 (RANBP2 like and GRIP domain containing 6)
- SHPRH (SNF2 histone linker PHD RING helicase)
- SLC60A2 (solute carrier family 60 member 2)
- SNCG (synuclein gamma)
- SNX31 (sorting nexin 31)
- SPATA31G1 (SPATA31 subfamily G member 1)
- SPDYE1 (speedy/RINGO cell cycle regulator family member E1)
- SPDYE16 (speedy/RINGO cell cycle regulator family member E16)
- SPDYE2 (speedy/RINGO cell cycle regulator family member E2)
- SPDYE2B (speedy/RINGO cell cycle regulator family member E2B)
- SPDYE5 (speedy/RINGO cell cycle regulator family member E5)
- SPINK1 (serine peptidase inhibitor Kazal type 1)
- TAS2R13 (taste 2 receptor member 13)
- TAS2R19 (taste 2 receptor member 19)
- TAS2R3 (taste 2 receptor member 3)
- TAS2R30 (taste 2 receptor member 30)
- TAS2R31 (taste 2 receptor member 31)
- TAS2R50 (taste 2 receptor member 50)
- TBX2 (T-box transcription factor 2)
- TRAK1 (trafficking kinesin protein 1)
- UBN2 (ubinuclein 2)
- UPK1A (uroplakin 1A)
- UPK2 (uroplakin 2)
- UPK3A (uroplakin 3A)
- USF3 (upstream transcription factor family member 3)
- VPS13B (vacuolar protein sorting 13 homolog B)
- VSIG2 (V-set and immunoglobulin domain containing 2)
- ZBED6 (zinc finger BED-type containing 6)
- ZBTB37 (zinc finger and BTB domain containing 37)
- ZNF407 (zinc finger protein 407)
- ZNF44 (zinc finger protein 44)
- ZNF440 (zinc finger protein 440)
- ZNF460 (zinc finger protein 460)
- ZNF587B (zinc finger protein 587B)
- ZNF66 (zinc finger protein 66)
- ZNF717 (zinc finger protein 717)
- ZNF737 (zinc finger protein 737)
- ZNF782 (zinc finger protein 782)
- ZNF823 (zinc finger protein 823)
- ZNF841 (zinc finger protein 841)
- ZNF91 (zinc finger protein 91)
